# polarity specification of anterior/posterior axis (GO:0009949)

Organism: Homo sapiens
Source: miEAA, GO Annotations indirect mature

microRNAs (19):
- hsa-miR-335-5p
- hsa-miR-4313
- hsa-miR-1913
- hsa-miR-4781-3p
- hsa-miR-1471
- hsa-miR-297
- hsa-miR-595
- hsa-miR-7108-3p
- hsa-miR-6867-5p
- hsa-miR-567
- hsa-miR-324-3p
- hsa-miR-548t-5p
- hsa-miR-6882-3p
- hsa-miR-223-5p
- hsa-miR-6887-3p
- hsa-miR-548az-5p
- hsa-miR-147a
- hsa-miR-6818-5p
- hsa-miR-1292-3p
